# neurofibrillary tangle

Organism: Homo sapiens
Source: Gene Ontology annotations
Aspect: cellular component
Evidence codes: IDA direct assay; IMP mutant phenotype; NAS non-traceable author statement

Intracellular mass of paired, helically wound protein filaments (also called PHF) lying in the cytoplasm of neuronal cell bodies and neuritic cell processes. Neurofibrillary tangles contain an abnormally phosphorylated form of a microtubule-associated protein, tau. The shape of these inclusions may resemble a flame or a star.

Genes annotated directly (5):
- NEFM (neurofilament medium chain): located in, IDA (part of brain) PMID:21828286
- PICALM (phosphatidylinositol binding clathrin assembly protein): located in, IMP PMID:23589030
- CLU (clusterin): located in, IDA PMID:15897157; IDA (part of entorhinal cortex) PMID:9560017
- MAPT (microtubule associated protein tau): located in, IDA (part of hippocampal formation) PMID:2484340; NAS PMID:25620700
- NEFH (neurofilament heavy chain): located in, IDA (part of brain) PMID:21828286

Identifier: GO:0097418
Parent terms: is a inclusion body
